# sperm mitochondrial sheath assembly

Organism: Mus musculus
Source: Gene Ontology annotations
Aspect: biological process
Evidence codes: IEA electronic annotation; IMP mutant phenotype; ISO sequence orthology

The assembly and organization of the sperm mitochondrial sheath, the tightly packed helical sheath of ATP-producing mitochondria restricted to the midpiece of the sperm flagellum.

Genes annotated directly (10):
- Armc12 (armadillo repeat containing 12): involved in, IMP PMID:33536340; IMP PMID:35534203; IEA; ISO
- Ccdc188 (coiled-coil domain containing 188): acts upstream of or within, IMP (occurs in cauda epididymis) PMID:39292630
- Cfap58 (cilia and flagella associated protein 58): involved in, IEA
- Cfap65 (cilia and flagella associated protein 65): involved in, IMP PMID:34231842
- Gk2 (glycerol kinase 2): involved in, IMP PMID:28852571
- Klc3 (kinesin light chain 3): involved in, IMP PMID:22561200
- Lrrc46 (leucine rich repeat containing 46): acts upstream of or within, IMP PMID:35955660
- Misfa (mitochondrial sheath formation associated): involved in, IMP PMID:35228556
- Tbc1d21 (TBC1 domain family, member 21): involved in, IMP PMID:33536340
- Vdac3 (voltage-dependent anion channel 3): involved in, IMP PMID:35228556

Identifier: GO:0120317
Parent terms: is a cellular component assembly; part of sperm flagellum assembly
